Organism: Mus musculus
Source: Rat Genome Database disease ontology annotations
Evidence codes: IAGP association of genotype and phenotype; ISO sequence orthology

Genes annotated directly (44):
- Abcb6 (ATP-binding cassette, sub-family B member 6): ISO from ClinVar PMID:15142123; ISO from ClinVar PMID:25741868
- Actb (actin, beta): ISO from CTD PMID:22366783
- Actg1 (actin, gamma, cytoplasmic 1): ISO from CTD PMID:22366783
- Aldh7a1 (aldehyde dehydrogenase family 7, member A1): ISO from CTD PMID:25004007
- Ankrd11 (ankyrin repeat domain 11): ISO from ClinVar PMID:21782149
- Bckdk (branched chain ketoacid dehydrogenase kinase): ISO from ClinVar PMID:25741868
- Bfsp1 (beaded filament structural protein 1, in lens-CP94): ISO from ClinVar PMID:28492532
- C2cd3 (C2 calcium-dependent domain containing 3): ISO from ClinVar PMID:25741868
- Capn15 (calpain 15): ISO from ClinVar PMID:25741868
- Cdk5rap2 (CDK5 regulatory subunit associated protein 2): ISO from ClinVar PMID:28492532
- Champ1 (chromosome alignment maintaining phosphoprotein 1): ISO from ClinVar PMID:23020937
- Chd7 (chromodomain helicase DNA binding protein 7): ISO from ClinVar PMID:15300250
- Chrnb2 (cholinergic receptor nicotinic beta 2 subunit): ISO from ClinVar PMID:26467025
- Cyp1b1 (cytochrome P450, family 1, subfamily b, polypeptide 1): ISO from ClinVar PMID:10655546
- Ep300 (E1A binding protein p300): ISO from ClinVar PMID:25741868
- Fzd5 (frizzled class receptor 5): ISO from ClinVar PMID:25741868
- Gli3 (GLI-Kruppel family member GLI3): ISO from ClinVar PMID:25741868
- Kif1a (kinesin family member 1A): ISO from ClinVar PMID:25741868
- Kmt2d (lysine (K)-specific methyltransferase 2D): ISO from ClinVar PMID:25741868
- Lamb1 (laminin B1): ISO from CTD PMID:18809619
- Lrp4 (low density lipoprotein receptor-related protein 4): ISO from ClinVar PMID:25741868
- Mab21l2 (mab-21-like 2): ISO PMID:25719200
- Mau2 (MAU2 sister chromatid cohesion factor): ISO from ClinVar PMID:25741868
- Maz (MYC-associated zinc finger protein (purine-binding transcription factor)): ISO from ClinVar PMID:25741868
- Nf2 (neurofibromin 2): IAGP from MouseDO
- Pax2 (paired box 2): ISO from ClinVar PMID:25741868
- Pax6 (paired box 6): ISO from CTD; ISO from ClinVar PMID:10234503
- Pten (phosphatase and tensin homolog): ISO from ClinVar PMID:25741868
- Ptpn11 (protein tyrosine phosphatase, non-receptor type 11): ISO from ClinVar PMID:11992261
- Puf60 (poly-U binding splicing factor 60): ISO from ClinVar PMID:18059478
- Rarb (retinoic acid receptor, beta): ISO from ClinVar PMID:25741868
- Rbp4 (retinol binding protein 4, plasma): ISO from ClinVar PMID:25741868
- Sall2 (spalt like transcription factor 2): ISO from CTD; ISO from OMIM; ISO from ClinVar PMID:25741868
- Scn4a (sodium channel, voltage-gated, type IV, alpha): ISO from ClinVar PMID:1310898
- Scnn1b (sodium channel, nonvoltage-gated 1 beta): ISO from ClinVar PMID:25741868
- Shank3 (SH3 and multiple ankyrin repeat domains 3): ISO from ClinVar PMID:25188300
- Sin3b (transcriptional regulator, SIN3B (yeast)): ISO from ClinVar PMID:25741868
- Slbp (stem-loop binding protein): ISO from CTD PMID:30695021
- Slc16a12 (solute carrier family 16 (monocarboxylic acid transporters), member 12): ISO from ClinVar PMID:25741868
- Slc19a2 (solute carrier family 19 (thiamine transporter), member 2): ISO from ClinVar PMID:19643445
- Tfap2a (transcription factor AP-2, alpha): ISO from ClinVar PMID:21204207
- Tmem67 (transmembrane protein 67): ISO from ClinVar PMID:19466712; ISO PMID:29146704
- Ube3b (ubiquitin protein ligase E3B): ISO from ClinVar PMID:25741868
- Wdr37 (WD repeat domain 37): ISO from ClinVar PMID:25741868

Genes annotated directly: ISO from ClinVar (14):
- Aff4 (AF4/FMR2 family, member 4)
- Ash1l (ASH1 like histone lysine methyltransferase)
- Cdon (cell adhesion associated, oncogene regulated)
- Chd4 (chromodomain helicase DNA binding protein 4)
- Ctcf (CCCTC-binding factor)
- Hhat (hedgehog acyltransferase)
- Hnrnpu (heterogeneous nuclear ribonucleoprotein U)
- Myh10 (myosin, heavy polypeptide 10, non-muscle)
- Nipbl (NIPBL cohesin loading factor)
- Shoc2 (Shoc2, leucine rich repeat scaffold protein)
- Smo (smoothened, frizzled class receptor)
- Tbx1 (T-box 1)
- Tcf4 (transcription factor 4)
- Yap1 (yes-associated protein 1)

Further genes annotated to more specific terms (34):
Ahi1, Bcor, Cc2d2a, Cdh11, Col3a1, Dync1h1, Frem1, Gdf3, Gdf6, Grcc10, Igbp1, Mir204, Mitf, Mmachc, Nhej1, Nmnat1, Notch1, Notch2, Ofd1, Pigl, Ppp2r5c, Prr12, Rpgrip1l, Satb2, Sema3e,
Shh, Smad4, Srd5a3, Stag2, Stra6, Tenm3, Vsx2, Wdr45, Zdbf2

Disease: coloboma
An eye disease characterized by missing pieces of tissue in structures that form the eye, such as the iris, retina, choroid or optic disc.
Identifier: DOID:12270
Synonyms: agenesis of macula; COI; coloboma of eye; coloboma of iris, choroid, and retina; colobomas; congenital ocular coloboma
Parent terms: is a Eye Abnormalities
Child terms with annotated genes: Kahrizi syndrome (1); Baraitser-Winter syndrome (2); corpus callosum agenesis-intellectual disability-coloboma-micrognathia syndrome (1); renal coloboma syndrome (1); uveal coloboma-cleft lip and palate-intellectual disability (1); COACH syndrome (5); Temtamy syndrome (1); syndromic microphthalmia 14 (1); CHIME syndrome (1); coloboma of optic nerve (2); COLOBOMA, OSTEOPETROSIS, MICROPHTHALMIA, MACROCEPHALY, ALBINISM, AND DEAFNESS (1); RETINAL DYSTROPHY AND IRIS COLOBOMA WITH OR WITHOUT CONGENITAL CATARACT (1); IRIS COLOBOMA (18); Retinal Dystrophy, Iris Coloboma, and Comedogenic Acne Syndrome (1); Isolated Microphthalmia with Coloboma (12); Marles Greenberg Persaud Syndrome (1); Microphthalmia, Cataracts, and Iris Abnormalities (2); Hittner Hirsch Kreh Syndrome (3); Hereditary Macular Coloboma (1); Microphthalmia and Mental Deficiency (2); Hypospadias, Hypertelorism, Upper Lid Coloboma, and Mixed-Type Hearing Loss (1); Nasopalpebral Lipoma Coloboma Syndrome (1); CEREBRAL-CEREBELLAR-COLOBOMA SYNDROME, X-LINKED (1)
